microRNA set: InlB-mediated entry of Listeria monocytogenes into host cell
Species: Homo sapiens
Database: miEAA, miRPathDB Reactome mature

microRNAs (14):
- hsa-miR-130a-3p
- hsa-miR-2054
- hsa-miR-301a-3p
- hsa-miR-301b-3p
- hsa-miR-3666
- hsa-miR-378a-3p
- hsa-miR-4295
- hsa-miR-433-3p
- hsa-miR-454-3p
- hsa-miR-488-3p
- hsa-miR-653-5p
- hsa-miR-6716-5p
- hsa-miR-6730-5p
- hsa-miR-877-5p
